Organism: Homo sapiens
Source: Enrichr library Virus-Host PPI P-HIPSTer 2020
Set type: human proteins that interact, or are predicted to interact, with a virus or viral protein
Resource: http://phipster.org/

Genes (49):
ARHGEF11, ARHGEF4, ARRB2, BAG3, BRCA1, CD8A, CDK2, CSNK2A1, DAAM1, DIAPH1, EGFR, ELAVL1, ENAH, EP300, ESR1, EVL, EZR, FASLG, FBXO11, FMNL1, FN1, GRB2, GSK3B, HSP90AA1, HSP90AB1,
HSPA5, ITGA4, LILRB1, MEX3C, MSN, NPM1, PAICS, PDE4D, PFAS, RAPH1, RBM15, SNRPE, SRC, SRPK2, STAT1, STAT3, SUMO1, SUMO2, TARS1, TP53, VARS1, VCAM1, WASF1, YLPM1

Gene list: Norovirus Hu/GII.4/NIHIC2.2/2010/USA protein p48 (gene: POL)
